Organism: Escherichia coli K-12
Source: iModulonDB, PRECISE 278
Method: independent component analysis of RNA-seq profiles; genes with weights of opposite sign move in opposite directions

Genes (17):
- gadE (DNA-binding transcriptional activator GadE): weight +0.371
- hdeB (periplasmic acid stress chaperone HdeB): weight +0.332
- gadA (glutamate decarboxylase A): weight +0.306
- gadB (glutamate decarboxylase B): weight +0.304
- hdeD (acid-resistance membrane protein): weight +0.293
- hdeA (periplasmic acid stress chaperone HdeA): weight +0.287
- yhiD (inner membrane protein YhiD): weight +0.281
- gadC (L-glutamate:4-aminobutyrate antiporter): weight +0.275
- yhiM (inner membrane protein YhiM): weight +0.168
- slp (starvation lipoprotein): weight +0.081
- aidB (isovaleryl-CoA dehydrogenase and DNA-binding transcriptional repressor): weight +0.076
- mdtE (multidrug efflux pump membrane fusion protein MdtE): weight +0.075
- dctR (putative DNA-binding transcriptional regulator DctR): weight +0.062
- gadW (DNA-binding transcriptional dual regulator GadW): weight -0.058
- mdtF (multidrug efflux pump RND permease MdtF): weight +0.053
- yjjU (putative patatin-like phospholipase YjjU): weight +0.050
- glsA (glutaminase 1): weight +0.049

iModulon: GadEWX
Regulator: GadE and GadW and GadX
Function: Acid stress response
Category: Stress Response
